Organism: Saccharomyces cerevisiae
Source: YeastEnrichr
Each entry lists genes taking part in a curated pathway.

## ABC transporters
Genes: PXA1, PDR5, STE6, ATM1, SNQ2, YCF1, PXA2

## AGE-RAGE signaling pathway in diabetic complications
Genes: HOG1, KSS1, RAS1, RAS2, PLC1, PKC1, FUS3, CDC42

## Arachidonic acid metabolism
Genes: GPX1, GPX2, LAP2, HYR1, TGL4

## Biotin metabolism
Genes: OAR1, BIO4, BIO3, BIO2, CEM1, BPL1

## Cyanoamino acid metabolism
Genes: ECM38, ASP3-2, ASP3-1, ASP3-4, ASP3-3, ASP1, SHM1, SHM2

## Ether lipid metabolism
Genes: SPO14, CPT1, EPT1, ALE1, AYR1, PAC1, TGL4

## Fatty acid elongation
Genes: PHS1, TSC13, ELO1, TES1, ELO2, ELO3, ETR1, IFA38

## Hippo signaling pathway
Genes: MOB1, CDC15, DBF2, YCK1, NUD1, STE20, YCK2, TEC1

## Mannose type O-glycan biosynthesis
Genes: PMT5, PMT4, PMT7, PMT6, PMT1, PMT3, PMT2

## Nitrogen metabolism
Genes: GLT1, GDH1, GDH3, GLN1, GDH2, NCE103

## Sulfur relay system
Genes: NFS1, NCS6, TUM1, NCS2, URM1, UBA4, AHP1

## Ubiquinone and other terpenoid-quinone biosynthesis
Genes: COQ5, CAT5, COQ3, COQ2, ARO8, PAD1, COQ6


Collection: KEGG 2019
